Organism: Homo sapiens
Source: Harmonizome dataset GO Biological Process Annotations 2025
Set type: biological process
Association: gene-biological process associations from curated gene annotations
Measurement: association by literature curation

Genes (9):
ABCA12, AHDC1, CDSN, COL1A1, COL1A2, ERRFI1, ITGA6, ITGB4, VPS33B

Set: skin morphogenesis
The process in which the anatomical structures of the skin are generated and organized. The skin is the external membranous integument of an animal. In vertebrates the skin generally consists of two layers, an outer nonsensitive and nonvascular epidermis (cuticle or skarfskin) composed of cells which are constantly growing and multiplying in the deeper, and being thrown off in the superficial layers, as well as an inner, sensitive and vascular dermis (cutis, corium or true skin) composed mostly of connective tissue. (Gene Ontology, GO_0043589)
Link: http://amigo.geneontology.org/amigo/term/GO:0043589
